Organism: Homo sapiens
Source: DisGeNET, all sources
Class: Disease or Syndrome

Score below 0.1, mostly text-mined (22):
CDKN2A CDKN2C CFL1 S100A9 UBE2I MAFK EEF1E1 ZNF197 CDK2AP2 SUB1 RPP14 LAMTOR2 ATRAID SF3B6 LAMTOR1 POLE4 POLD4 TPPP2 H3P12 H3P8 H3P5 H3P10

Disease: Tonic clonic movements
UMLS: C0919909
